GO term: cellular response to acetate
Species: Drosophila melanogaster
Database: Gene Ontology annotations
Description: Any process that results in a change in state or activity of a cell (in terms of movement, secretion, enzyme production, gene expression, etc.) as a result of an acetate stimulus.
Identifier: GO:0071311
Parent terms: is a response to acetate; is a cellular response to oxygen-containing compound
Aspect: biological process
Evidence codes: IDA direct assay

Genes annotated directly (2):
- Ir8a (Ionotropic receptor 8a): involved in, IDA PMID:23804096
- Ir64a (Ionotropic receptor 64a): involved in, IDA PMID:23804096
